Set: Osteogenesis imperfecta
Species: Homo sapiens
Database: Enrichr library Rare Diseases GeneRIF ARCHS4 Predictions
Set type: genes associated with a disease
Resource: https://www.ncbi.nlm.nih.gov/gene/about-generif

Genes (200):
JCAD, RRBP1, MMP2, COL6A2, CALR, ADAMTS2, COL16A1, PDLIM7, FN1, KANK2, CTHRC1, KIRREL1, SEC61A1, WNT5B, IGFBP6, SLC39A7, CD151, CAPN2, RRAS, LTBP1, FNDC3B, MARVELD1, EMILIN1, CHPF2, EXT2,
CLMP, CHPF, MXRA8, SH3BP4, ARHGEF17, ATP2B4, CEMIP, P3H3, VEGFC, FSTL1, TEAD1, ACTN4, GALNT5, GAS6, LRP1, PTK7, OSMR, TPM2, PCOLCE, SCARF2, KDELR3, ITGB5, PAMR1, FBLN2, IGFBP7,
HEG1, CCN2, EFEMP2, FERMT2, IGFBP4, SLC12A4, NID2, COPZ2, CCN1, EVC, MMP14, CYB5R3, FKBP10, ITGA11, SHC1, ADAM9, DKK3, FAM114A1, PVR, TIMP2, COL5A1, LMO7, VASN, SSC5D, MYH9,
SPARC, SNX33, CCDC80, MRC2, BMP1, SURF4, SELENON, GALNT2, MYOF, NDST1, SEC24D, RECK, PDGFRB, GNG12, COPG1, DDR2, LAMB1, MYO1C, CDH11, ANGPTL2, P4HB, SH3PXD2A, ANTXR1, GANAB, COL6A3,
LMNA, PLXNB2, LOX, CDC42BPB, ZC3H7B, PRRX1, COL1A1, PCDHGB5, LASP1, COL3A1, MFGE8, FBN1, GPC1, PLOD1, MRGPRF, NOMO2, CLIC4, PARVA, BGN, COL5A2, LAMC1, SERPINH1, SYDE1, NT5E, ADAM33,
TGFBI, CKAP4, CALD1, PLOD2, TPM4, AC090094.1, ISLR, COL4A2, ITGB1, LOXL2, SH3PXD2B, TRAM2, RCN3, ITGBL1, NFE2L1, LAMB2, THBS1, CREB3L1, AFAP1, NID1, ANKRD52, EXT1, GREM1, LGALS1, BCAR1,
FRMD6, CTNNA1, COL12A1, ACTN1, MXRA7, CNOT12, PXDN, CRTAP, COL6A1, KDELR2, PLOD3, CAVIN1, NIBAN2, FKBP9, POFUT2, MYL9, HTRA1, COL1A2, ZNF469, THBS2, EHD2, RHBDF1, CDC42EP1, CALU, NFATC4,
LOXL1, C1R, ADAMTS12, TMEM214, NOMO1, LTBP2, STC2, ALDH1L2, CRIM1, CD248, LAMA4, PRRX2, TAGLN, NTN4, TWIST2, ABL1, FLNA, HDLBP, RAB11FIP5, ADGRA2, PXDC1, SDF4, MAP4, FBLN5, GPX8
